# ZNF513 (zinc finger protein 513)

Organism: Homo sapiens
Source: ChEA3 tissue library, osteoblast
Content: genes co-expressed with the factor in samples of this tissue

Co-expressed genes (300):
MAP3K10, FBRS, ZDHHC8, PPP1R12C, DHX34, SLC39A13, GRINA, SIN3B, CBARP, RHOT2, RFNG, GGA1, RUSF1, FHIP2B, SUPT5H, FO538757.1, KCTD13, ARFGAP1, NAT9, PRELID3A, SHROOM1, AKAP17A, AP000347.4, GAK, TMEM161A,
TMEM259, SDF4, PLK3, SPNS1, VPS9D1, SLC9A1, LTBR, SLC17A9, RP1-241P17.4, YJU2B, USF2, MIGA2, TESK1, MOGS, AMPD2, FKRP, TSC22D4, ABCC3, STX4, MAP2K7, BBS5, KLHL17, ZNF316, LIME1, ANKRD13D,
CYBC1, CRTC2, POMT2, DLG4, RP11-288E14.2, AGAP3, PGAP6, SH2B1, AKT1S1, MAU2, RHBDF1, CTD-2021A8.2, SLC75A1, KLC2, GMIP, GORASP1, PUS1, TMEM184B, SAMD4B, CDK10, WASH2P, P2RY11, MCOLN1, TEPSIN, ABCF3,
INPPL1, ENTREP3, RP11-371A22.1, NEURL4, WASH6P, STRA6, CSNK1E, RCN1P2, CDK20, INTS11, DUS1L, SGSM3, ATP13A1, CTSA, TFE3, ZGLP1, RANBP10, RP11-208P4.1, ASB6, TRPV1, LIMK1, ARHGEF1, CLASRP, WASH3P, COLGALT1,
FASTK, MAN2B1, LZTR1, KMT2B, NUCB1, TCIRG1, TRAPPC14, CEP170B, TJAP1, HSPB1, SNRNP70, STARD3, RP11-747H12.4, RP4-583P15.15, OGFOD2, ACIN1, TECPR1, ENGASE, GRN, LYPLA2, ZSWIM8, TVP23C-CDRT4, MLXIP, ABCC10, SPPL2B,
TAF1C, MMP17, TYK2, RAB43, CLDN15, PAQR7, CTD-2021A8.3, MAP7D1, RHBDF2, SCAMP4, BICRA, INF2, BHMT2, USP20, TMEM198, AGPAT1, HECTD3, SCAF1, ALG1L3P, POMGNT1, SAFB, LPAR2, VARS2, ADGRE5, SYVN1,
MINK1, FLYWCH1, FBXL6, INO80E, SLC25A28, TNK2, PPP1R9B, DMWD, SAFB2, AP5Z1, HDAC10, D2HGDH, CTD-2287O16.1, ATF6B, HLA-H, HDAC7, SYMPK, DENND4B, ANAPC2, SIRT7, FAM193B, LRFN3, ATG4B, PCNX3, FBRSL1,
DPP7, CNOT12, GPSM1, MAMDC4, GNPTG, MGAT4B, MRNIP, LZTS2, PHLDA3, ZNF865, TRMT2A, MYPOP, DPAGT1, TMEM63B, EMC10, MGAT1, GOLGA6L3P, PNPLA2, TP53I13, PIP5K1C, AGAP14P, IRF2BPL, SLC4A2, MICALL2, SLC35H1,
IRX2-DT, BCRP4, AC025335.1, UBXN6, HLX, CPSF1, HMGXB3, BIN3, SETD1B, HSD17B1, MGRN1, SLC12A4, UNC93B2, DCSTAMP, PNPLA6, ARHGAP27, TMUB1, SCARF1, CXXC1, SLC12A9, RIPOR1, GSTK1, REXO1, GPR137, ECE1,
MST1P2, ZNF444, CCDC9B, LRP10, FAM86B3P, RP11-440K22.1, EMILIN1, PHF1, TAOK2, INAFM1, SYNGAP1, AP2A1, DVL1, ZNF598, MAPK8IP3, GRAMD1A, HAGHL, RGL3, EPN2, SPHK2, TRIM56, BRPF3, IDUA, CLCN7, MRI1,
FTH1P3, SLC26A10P, FADS3, P3H3, TRPM4, RP11-274B21.3, GBA1LP, JMJD8, ZNF703, PRR12, ZFYVE27, RP11-803A13.1, SLC29A3, RFX1, NADK, HERC2P3, SLC38A10, SPTBN5, LLNLF-173C4.1, POLRMT, SIX5, ZFTRAF1, FCHSD1, CSF1, NAXD,
TIMP1, FBXL12, FBXL19, FURIN, AC136352.3, C1QTNF12, ARHGEF25, WASH7P, TEN1-CDK3, LRRC14, EHD3, VPS37C, TBKBP1, CC2D1A, SLC25A34, DGKQ, ZNF274, TPRN, TYMP, ABLIM2, PBX2, RBCK1, ATXN2L, ATN1, SNX19P2
